Organism: Mus musculus
Source: Enrichr
Each entry lists genes associated with a phenotype.

Nog, Rln1, Fkbp4 (MP:0009735 abnormal prostate gland development)
Nkx3-1, Sfrp1, Fgfr2 (MP:0009736 abnormal prostate gland branching morphogenesis)
Pxdn, Slc4a11, Msx2, Gsdma3 (MP:0009742 increased corneal stroma thickness)
Tbx2, Tfap2b, Inpp5e, Fgfr1, Ptk7, Hoxd13, Kif7 (MP:0009744 postaxial polydactyly)
Prkcg, Gabrb1, Aldh2, Cacna1b, Drd3, Alk (MP:0009751 enhanced behavioral response to alcohol)
Ppp1r14c, Cckbr, Oprm1 (MP:0009753 enhanced behavioral response to morphine)
Taok2, Adora2a, Npy1r, Cacna1b, Trpv1, Drd2, Htr6, Slc29a1 (MP:0009755 impaired behavioral response to alcohol)
Rgs4, Ppp1r1b, Cnr1, Tacr1, Oprm1, Oprl1, Plat, Drd3 (MP:0009757 impaired behavioral response to morphine)
Acer1, Herc3, Pex3 (MP:0009759 abnormal hair follicle bulge morphology)
Trp73, Mlh1, Exo1, Katnb1, Hmmr, Dicer1, Btrc (MP:0009761 abnormal meiotic spindle morphology)
Lmna, Kif18a, Wdr62, Bub1, Mad2l1 (MP:0009762 abnormal mitotic spindle assembly checkpoint)
Atoh7, Gap43, Scrib, Gli3 (MP:0009770 abnormal optic chiasm morphology)
Mta1, Fign, Mitf, Lamb2, Prph2, Rorb, Pax6, Vsx2 (MP:0009772 abnormal retinal development)
Crhr1, Rgs4, Gria1, Calca, Oprm1 (MP:0009776 decreased behavioral withdrawal response)
Gabra2, Por, Scn8a (MP:0009779 enhanced behavioral response to anesthetic)
Edn3, Kit, Sox10, Gli3 (MP:0009783 abnormal melanoblast morphology)
CCL13, Clec4n, B2m (MP:0009787 increased susceptibility to infection induced morbidity/mortality)
Polb, Smug1, Atmin, Gadd45a, E2f1, Xpa, Ung (MP:0009796 abnormal base-excision repair)
Msh3, Tdg, Msh2, Pms2 (MP:0009797 abnormal mismatch repair)
Tmem79, Foxn1, Tgm3 (MP:0009801 abnormal hair cortex keratinization)
Cebpd, Hnf1a, Umod, Uox, Abcg2 (MP:0009810 increased urine uric acid level)
Hpgd, Slco2a1, Pla2g10, Ptger4, Alox5ap (MP:0009811 abnormal prostaglandin level)
CYP4F2, Alox5, Alox5ap, Orai1 (MP:0009817 decreased leukotriene level)
Ptgis, Tbxa2r, Alox5, Alox5ap, Ptgs1 (MP:0009818 abnormal thromboxane level)
Enpp1, Rgn, Jak1, Loxl2 (MP:0009820 abnormal liver vasculature morphology)
Elovl1, Cers4, Acer1, Sgms2, Sgms1, Npc1 (MP:0009823 abnormal sphingomyelin level)
Ifng, Mgat5, Trem1, Trp53 (MP:0009828 increased tumor latency)
Egr1, Fgf9, Col8a2, Tdrd7, Prss56 (MP:0009829 enlarged eye anterior chamber)
Osbp2, Ccnyl1, Slc72a1, Spata6 (MP:0009833 absent sperm mitochondrial sheath)
Atat1, Ccnyl1, Slirp, Baz1a, Spata6, Eno4, Cdk16 (MP:0009834 abnormal sperm annulus morphology)
Ppp1cc, Gpx4, Tekt4, Mns1, Bbs7, Eno4, Septin4 (MP:0009836 abnormal sperm principal piece morphology)
Ppp1cc, Cadm1, Pla2g3, Baz1a, Ing2, TCTE3 (MP:0009839 multiflagellated sperm)
Gbx2, Tcof1, Zic2, Sox10 (MP:0009843 decreased neural crest cell number)
Hhat, Gbx2, Fgfr1, Nf1, Ptk7 (MP:0009845 abnormal neural crest cell morphology)
Hhat, Sox10, Pax2 (MP:0009846 abnormal neural crest morphology)
Eomes, Ddx3x, Apc (MP:0009850 embryonic lethality between implantation and placentation)
Npr2, Cckbr, Nos1 (MP:0009854 impaired gastric peristalsis)
Kiss1r, Cyp19a1, Ddo (MP:0009856 failure of ejaculation)
Asxl1, Pdgfrb, Foxc2, Adam17, Spns2, Rad23b, Pax6, Gsdma3 (MP:0009859 eye opacity)
Ednra, Foxe3, Efemp2, Ece1 (MP:0009867 abnormal ascending aorta morphology)

Collection: MGI Mammalian Phenotype 2017
